Disease: renal hypomagnesemia 3
Species: Xenopus laevis
Database: Alliance of Genome Resources disease annotations
Description: A hypomagnesemia characterized by autosomal recessive inheritance of excessive urinary Ca(2+) and Mg(2+) excretion that has material basis in homozygous or compound heterozygous mutation in the CLDN16 gene on chromosome 3q28.
Identifier: DOID:0060880
Synonyms: CLDN16-RELATED CONDITION; familial primary hypomagnesemia with hypercalciuria and nephrocalcinosis without severe ocular involvement; FHHNC without severe ocular involvement; HOMG3; primary hypomagnesemia due to defect in renal tubular transport of magnesium; renal hypomagnesemia type 3
Parent terms: is a primary hypomagnesemia
Evidence codes: IEA electronic annotation

Associated genes (1):
- cldn16.S (claudin 16 S homeolog): implicated via orthology, IEA based on CLDN16 (Hsa)
